# SRP-dependent cotranslational protein targeting to membrane, signal sequence recognition

Organism: Aspergillus nidulans FGSC A4
Source: Gene Ontology annotations
Aspect: biological process
Evidence codes: IBA biological aspect of ancestor

The process in which SRP binds to the signal peptide in a nascent protein, causing protein elongation to pause, during cotranslational membrane targeting.

Genes annotated directly (1):
- ANIA_00643 (RNA-binding signal recognition particle subunit SEC65): involved in, IBA

Identifier: GO:0006617
Synonyms: signal sequence recognition during SRP-dependent cotranslational protein targeting to membrane; SRP-dependent cotranslational membrane targeting, signal sequence recognition; SRP-dependent cotranslational protein-membrane targeting, signal sequence recognition
Parent terms: is a protein-containing complex assembly; part of SRP-dependent cotranslational protein targeting to membrane
